# COP9 signalosome

Organism: Dictyostelium discoideum
Source: Gene Ontology annotations
Aspect: cellular component
Evidence codes: IBA biological aspect of ancestor; IEA electronic annotation; IPI physical interaction; ISS sequence or structural similarity

A protein complex that catalyzes the deneddylation of proteins, including the cullin component of SCF ubiquitin E3 ligase; deneddylation increases the activity of cullin family ubiquitin ligases. The signalosome is involved in many regulatory process, including some which control development, in many species; also regulates photomorphogenesis in plants; in many species its subunits are highly similar to those of the proteasome.

Genes annotated directly (8):
- CSN1 (COP9 signalosome complex subunit 1): part of, IPI with CSN2 PMID:16781008; IBA; ISS PMID:16781008
- CSN2 (COP9 signalosome complex subunit 2): part of, IPI with CSN1 PMID:16781008; ISS; IBA
- CSN3 (COP9 signalosome complex subunit 3): part of, IPI with CSN2 PMID:16781008; ISS; IBA
- CSN4 (COP9 signalosome complex subunit 4): part of, IPI with CSN5 PMID:16781008; ISS; IBA; IEA
- CSN5 (COP9 signalosome complex subunit 5): part of, IPI with CSN1 PMID:16781008; ISS; IBA
- CSN6 (COP9 signalosome complex subunit 6): part of, IPI with CSN2 PMID:16781008; IEA; ISS; IBA
- CSN7 (COP9 signalosome complex subunit 7): part of, IPI with CSN2 PMID:16781008; ISS; IBA
- CSN8 (COP9 signalosome complex subunit 8): part of, IPI with CSN5 PMID:16781008; IEA; ISS; IBA

Identifier: GO:0008180
Synonyms: COP9 complex; CSN
Parent terms: is a nuclear protein-containing complex
